Kinase: MAK (male germ cell associated kinase)
Organism: Homo sapiens
Source: KEA3, HIPPIE library
Content: binding partners from HIPPIE

Interacting proteins (21):
- LARP7 (La ribonucleoprotein 7, transcriptional regulator)
- ANAPC11 (anaphase promoting complex subunit 11)
- CDK20 (cyclin dependent kinase 20)
- APP (amyloid beta precursor protein)
- NDUFB7 (NADH:ubiquinone oxidoreductase subunit B7)
- SND1 (staphylococcal nuclease and tudor domain containing 1)
- HEXIM1 (HEXIM P-TEFb complex subunit 1)
- SLAMF7 (SLAM family member 7)
- FBXO7 (F-box protein 7)
- FZR1 (fizzy and cell division cycle 20 related 1)
- NECTIN3 (nectin cell adhesion molecule 3)
- CDC37 (cell division cycle 37, HSP90 cochaperone)
- MAK (male germ cell associated kinase)
- NCOA3 (nuclear receptor coactivator 3)
- FLG (filaggrin)
- PRDX2 (peroxiredoxin 2)
- KATNIP (katanin interacting protein)
- PPP2CB (protein phosphatase 2 catalytic subunit beta)
- SERINC1 (serine incorporator 1)
- AR (androgen receptor)
- CILK1 (ciliogenesis associated kinase 1)
